Disease: xeroderma pigmentosum group C
Species: Xenopus tropicalis
Database: Alliance of Genome Resources disease annotations
Description: A xeroderma pigmentosum characterized by increased propensity to develop malignant melanoma that has material basis in mutation in the XPC gene on chromosome 3p25.
Identifier: DOID:0110844
Synonyms: Xeroderma Pigmentosum, Complementation Group C; xeroderma pigmentosum III; XP3; XPC; XPCC; XP group C
Parent terms: is a xeroderma pigmentosum
Evidence codes: IEA electronic annotation

Associated genes (1):
- xpc (xeroderma pigmentosum, complementation group C): implicated via orthology, IEA based on XPC (Hsa), Xpc (Mmu)
